# LINC01901

Organism: Homo sapiens
Source: Enrichr library lncHUB lncRNA Co-Expression
Set type: genes whose expression correlates most with the named gene across public RNA-seq samples
Resource: https://amp.pharm.mssm.edu/lnchub/

Genes (100):
CIP2A, SENP5, EIF4G1, RAD51AP1, NCAPD2, RCN2, TDG, ESPL1, TP63, TPTE, GTF3C2, SAP130, SKP2, KREMEN1, MAGEA4, SENP2, OR56B4, HJURP, DHX36, MAGEA3, XPO1, GTSF1, RNF168, MARK1, STK35,
WDR53, MSH2, NTF4, MAGEA2B, OR6C70, LSG1, CDCA4, ZBTB39, MAGEA11, TMEM237, TIMELESS, OR52L1, ZNF639, RIOK1, DIPK2A, TGIF2LY, ABCC5, YEATS2, DDX47, MAGEB2, BUB1B, TBX1, PNPT1, PEDS1, TUBB,
CHEK2, MAGEA10, ADAMTS20, TICRR, H2BW2, DDIAS, CBX2, NECTIN1, MAGEA2, DVL3, GJB7, MAGEA6, IGF2BP2, XXYLT1, NCAPH, USP39, RCC2, CCT4, TGIF2LX, PSMD2, CDC45, MAGEA9B, NCBP2, C12orf56, TRMT6,
CLEC2L, LRRC69, ANAPC7, SPAST, FOXM1, ADAM23, WDHD1, GTF3C3, FBXO45, POU6F2, FANCE, MAGEA9, SMARCD1, TBCCD1, ACTL6A, OR56A5, ZFP64, POLR2D, WDCP, FXR1, TTK, IGF2BP1, OTX1, PNO1, MSH6
